Gene set: MP:0002432 abnormal CD4-positive, alpha beta T cell morphology
Species: Mus musculus
Database: Enrichr library MGI Mammalian Phenotype 2017
Set type: genes associated with a phenotype

Genes (28):
- Satb1 (special AT-rich sequence binding protein 1)
- Ccr5 (C-C motif chemokine receptor 5)
- Vav1 (vav guanine nucleotide exchange factor 1)
- HLA-DMA
- Mark2 (MAP/microtubule affinity regulating kinase 2)
- Foxn1 (forkhead box N1)
- Dock2 (dedicator of cyto-kinesis 2)
- Lck (lck proto-oncogene, Src family tyrosine kinase)
- Zbtb7b (zinc finger and BTB domain containing 7B)
- Zap70 (zeta-chain (TCR) associated protein kinase)
- Cd274 (CD274 antigen)
- E2f1 (E2F transcription factor 1)
- Cd4 (CD4 antigen)
- Ccr6 (C-C motif chemokine receptor 6)
- Irf4 (interferon regulatory factor 4)
- Grap2 (GRB2-related adaptor protein 2)
- Jak3 (Janus kinase 3)
- HLA-DQB1
- Foxp3 (forkhead box P3)
- Cd44 (CD44 antigen)
- Lat (linker for activation of T cells)
- Rorc (RAR-related orphan receptor gamma)
- Rasgrp1 (RAS guanyl releasing protein 1)
- Lepr (leptin receptor)
- Bcl6b (B cell CLL/lymphoma 6, member B)
- Il2rg (interleukin 2 receptor, gamma chain)
- Cdkn1a (cyclin dependent kinase inhibitor 1A)
- Mir155 (microRNA 155)
